GO term: establishment of epithelial cell polarity
Species: Macaca mulatta
Database: Gene Ontology annotations
Description: The specification and formation of anisotropic intracellular organization of an epithelial cell.
Identifier: GO:0090162
Parent terms: is a establishment of cell polarity
Child terms with annotated genes: establishment of epithelial cell apical/basal polarity (9); asymmetric Golgi ribbon formation (2)
Aspect: biological process
Evidence codes: IBA biological aspect of ancestor; IEA electronic annotation

Genes annotated directly (1):
- SIPA1L3 (signal induced proliferation associated 1 like 3): involved in, IBA; IEA

Genes annotated directly: involved in, IEA (4):
FBF1, FERMT1, FRMD4A, FRMD4B

Further genes annotated to more specific terms (11):
CAMSAP3, CDC42, GOLPH3, MSN, MYO18A, MYO9A, NHERF1, OPHN1, RHOA, SH3BP1, SYNE4
